HEBP2 (Homo sapiens): relations recorded in curated interaction databases

HEBP2 interacts with BAP1 (BioGRID) [PMID 35446349]; EIF1B (BioGRID) [PMID 35831314]; HNRNPD (IntAct/BioGRID) [PMID 30021884]; HNRNPL (BioGRID) [PMID 28611215]; LAMTOR5 (IntAct/BioGRID) [PMID 23414517]; LRPPRC (BioGRID/HPRD) [PMID 11827465]; MOV10 (BioGRID) [PMID 22658674]; PDCD6 (IntAct/BioGRID/HPRD) [PMID 16189514, 25416956, 27716508, 32296183, 35271311]; PLEKHF2 (IntAct/BioGRID) [PMID 32296183]; PRNP (IntAct/BioGRID) [PMID 29791485]; SHMT2 (BioGRID) [PMID 22658674]; USP40 (BioGRID) [PMID 35605301].